Organism: Drosophila melanogaster
Source: FlyBase gene groups

S81 non-peptidase homologs (S81-NPH) (3):
CG6421, CG6426, CG6429

S60 non-peptidase homologs (S60-NPH) (3):
- Tsf1 (Transferrin 1)
- Tsf2 (Transferrin 2)
- Tsf3 (Transferrin 3)

Rhomboid pseudoproteases (IRHOM) (1):
- rho-5 (rhomboid-5)

S1a non-peptidase homologs (S1A-NPH) (68):
- CG34129 (uncharacterized protein)
- CG40160 (uncharacterized protein)
- CG18478 (uncharacterized protein)
- SPH93 (Serine protease homolog 93)
- CG9897 (uncharacterized protein)
- aqrs (aquarius)
- CG18477 (uncharacterized protein)
- CG31266 (uncharacterized protein)
- CG33460 (uncharacterized protein)
- CG18223 (uncharacterized protein)
- CG15873 (uncharacterized protein)
- CG31326 (uncharacterized protein)
- scaf (scarface)
- CG14088 (uncharacterized protein)
- CG31200 (uncharacterized protein)
- CG34171 (uncharacterized protein)
- CG18563 (uncharacterized protein)
- CG4259 (uncharacterized protein)
- CG30323 (uncharacterized protein)
- CG9377 (uncharacterized protein)
- CG4650 (uncharacterized protein)
- CG43125 (uncharacterized protein)
- CG33465 (uncharacterized protein)
- CG34295 (uncharacterized protein)
- CG4477 (uncharacterized protein)
- CG8586 (uncharacterized protein)
- CG9672 (uncharacterized protein)
- CG18420 (uncharacterized protein)
- CG18557 (uncharacterized protein)
- CG33127 (uncharacterized protein)
- CG34437 (uncharacterized protein)
- CG17242 (uncharacterized protein)
- CG13318 (uncharacterized protein)
- CG32833 (uncharacterized protein)
- CG5390 (uncharacterized protein)
- CG13527 (uncharacterized protein)
- CG9673 (uncharacterized protein)
- CG17572 (uncharacterized protein)
- CG9997 (uncharacterized protein)
- kappaTry (kappaTry)
- CG34436 (uncharacterized protein)
- CG4653 (uncharacterized protein)
- CG4998 (uncharacterized protein)
- CG3505 (uncharacterized protein)
- CG31267 (uncharacterized protein)
- CG3088 (uncharacterized protein)
- CG4793 (uncharacterized protein)
- CG3117 (uncharacterized protein)
- CG4271 (uncharacterized protein)
- CG1632 (uncharacterized protein)
- intr (intrepid)
- CG15046 (uncharacterized protein)
- CG14990 (uncharacterized protein)
- CG31780 (uncharacterized protein)
- CG42694 (uncharacterized protein)
- CG32834 (uncharacterized protein)
- CG34130 (uncharacterized protein)
- CG31199 (uncharacterized protein)
- CG8738 (uncharacterized protein)
- sphinx2 (sphinx2)
- mas (masquerade)
- sphe (spheroide)
- CG31827 (uncharacterized protein)
- CG6067 (uncharacterized protein)
- CG31205 (uncharacterized protein)
- CG43124 (uncharacterized protein)
- sphinx1 (sphinx1)
- CG33225 (uncharacterized protein)

S33 non-peptidase homologs (S33-NPH) (6):
- CG14717 (uncharacterized protein)
- CG2059 (uncharacterized protein)
- CG2082 (uncharacterized protein)
- Jheh1 (Juvenile hormone epoxide hydrolase 1)
- Jheh2 (Juvenile hormone epoxide hydrolase 2)
- Jheh3 (Juvenile hormone epoxide hydrolase 3)

S9 non-peptidase homologs (S9-NPH) (16):
- Ace (Acetylcholine esterase)
- Jhedup (Juvenile hormone esterase duplication)
- CG12869 (uncharacterized protein)
- CG4382 (uncharacterized protein)
- alpha-Est8 (alpha-Esterase-8)
- alpha-Est3 (alpha-Esterase-3)
- alpha-Est5 (alpha-Esterase-5)
- Glt (Glutactin)
- Nlg2 (Neuroligin 2)
- CG45002 (uncharacterized protein)
- alpha-Est1 (alpha-Esterase-1)
- alpha-Est9 (alpha-Esterase-9)
- CG5397 (uncharacterized protein)
- Gli (Gliotactin)
- Est-6 (Esterase 6)
- Nrt (Neurotactin)

Gene group: Serine-type non-peptidase homologs (S-NPH)
Identifier: FBgg0001484
Parent terms: subgroup of Non-peptidase homologs (NPH)
Child terms with annotated genes: S81 non-peptidase homologs (S81-NPH) (3); S60 non-peptidase homologs (S60-NPH) (3); Rhomboid pseudoproteases (IRHOM) (1); S1a non-peptidase homologs (S1A-NPH) (68); S33 non-peptidase homologs (S33-NPH) (6); S9 non-peptidase homologs (S9-NPH) (16)
